complement-dependent cytotoxicity (GO:0097278)
Homo sapiens, miEAA, GO Annotations indirect mature

microRNAs (39):
hsa-miR-3672, hsa-miR-582-3p, hsa-miR-4797-5p, hsa-miR-6764-5p, hsa-miR-1915-3p, hsa-miR-4284, hsa-miR-215-5p, hsa-miR-4485-5p, hsa-miR-6890-3p, hsa-miR-6780a-3p, hsa-miR-6778-3p, hsa-miR-6864-3p, hsa-miR-192-5p, hsa-miR-5007-5p, hsa-miR-582-5p, hsa-miR-6832-5p, hsa-miR-6840-3p, hsa-miR-124-3p, hsa-miR-134-5p, hsa-miR-193b-5p, hsa-miR-122-3p, hsa-miR-129-5p, hsa-miR-153-5p, hsa-miR-4279, hsa-miR-2276-3p,
hsa-miR-3170, hsa-miR-1281, hsa-miR-6890-5p, hsa-miR-26b-5p, hsa-miR-6741-3p, hsa-miR-4524a-3p, hsa-miR-8055, hsa-miR-31-5p, hsa-miR-1307-3p, hsa-miR-4726-3p, hsa-miR-6855-5p, hsa-miR-411-5p, hsa-miR-1304-3p, hsa-miR-4638-5p
